Organism: Homo sapiens
Source: DGIdb

Targets (4):
- USP1 (ubiquitin specific peptidase 1): DTC
- RGS4 (regulator of G protein signaling 4): DTC
- RARB (retinoic acid receptor beta): agonist; DTC, GuideToPharmacology
- KAT2A (lysine acetyltransferase 2A): DTC

Compound: AC55649
